positive regulation of cell division
Drosophila melanogaster, Gene Ontology annotations

Any process that activates or increases the frequency, rate or extent of cell division.

Identifier: GO:0051781
Synonyms: up regulation of cell division; up-regulation of cell division; upregulation of cell division
Parent terms: is a positive regulation of cellular process; is a regulation of cell division
Regulates: positively regulates cell division
Child terms with annotated genes: positive regulation of cytokinesis (3); positive regulation of somatic stem cell division (2)
Aspect: biological process
Evidence codes: IMP mutant phenotype

Genes annotated directly (5):
- Arv1 (ACAT-related protein required for viability 1): involved in, IMP PMID:27104745
- dco (discs overgrown): involved in, IMP PMID:17134692
- Egfr (Epidermal growth factor receptor): involved in, IMP PMID:16326394
- Mgtor (Megator): involved in, IMP PMID:15356261
- pico (pico): involved in, IMP PMID:19000833

Further genes annotated to more specific terms (5):
Cdc14 CG15564 Gorab lwr Su(var)2-10
